Gene list: pnpo
Species: Homo sapiens
Database: Harmonizome dataset GeneRIF Biological Term Annotations
Description: pyridoxamine 5'-phosphate oxidase. The enzyme encoded by this gene catalyzes the terminal, rate-limiting step in the synthesis of pyridoxal 5'-phosphate, also known as vitamin B6. Vitamin B6 is a required co-factor for enzymes involved in both homocysteine metabolism and synthesis of neurotransmitters such as catecholamine. Mutations in this gene result in pyridoxamine 5'-phosphate oxidase (PNPO) deficiency, a form of neonatal epileptic encephalopathy. [provided by RefSeq, Oct 2008] (NCBI Entrez Gene Database, 55163)
Set type: biological term
Association: gene-biological term associations from literature-supported statements describing functions of genes
Measurement: association by literature curation

Genes (5):
CHRM3, PNPO, SCN1A, VRK2, ZEB2
